hsa-miR-4772-5p
Homo sapiens, Enrichr library TargetScan microRNA 2017

Set type: predicted targets of a microRNA
Resource: http://www.targetscan.org/

Genes (1927):
VMA12, CSRNP2, NUTM2D, FXYD4, CCPG1, RTL10, SPRY3, PARD6G, RAB3IP, TM4SF18, STK17A, CT62, CD3E, SLC35A3, CISD2, TSPAN33, MPP2, GSTM2, KPNA1, CNPY2, TSN, IL17A, CHD6, SLU7, NPAP1,
CHST10, TUBA1A, DDX21, CCN2, HTR3E, PRAMEF15, CLDN1, TICAM2, GSTM5, ZBTB8A, PATJ, ELMO2, PFKFB2, NSD3, MTURN, MROH9, SASS6, TAF4, CIP2A, ZC3H11A, RCN1, WNT2, HPCAL4, ZHX3, MMRN2,
SMC2, GPRASP2, PLXNA4, OPA3, SGMS2, SLC9A8, PLEKHG1, ADAM12, C10orf71, SHPK, OGFOD1, SHISA3, LSS, CNTN3, CNTD1, GLDN, PAK2, ZNF578, CA5B, ARNT2, AMZ1, ZNF557, QKI, NMNAT1, SETBP1,
SYT14, ODR4, KBTBD4, ARNT, DGAT2L6, ARHGAP36, DLG5, TTC1, SATB2, CLCN5, ZNF548, ZNF687, MORN4, ACTC1, AMER1, GPD1L, SLC48A1, STRN, GSR, RAPGEF2, LTA, CPB2, CACNA1C, RHO, DLG2,
CEACAM8, NOP53, CAMK2D, STIL, ZSCAN25, THRB, MYO3B, TGFA, TAF1L, GDE1, SUCLG2, SGPP2, NRBP1, CYP11B2, TAOK3, PLEKHA8, MGAT3, OSM, MAP7, RBM33, SYNJ2BP, MAP2, IQSEC3, RNF141, SLAMF1,
PAPOLG, ZNF598, MOBP, USP31, POLE3, PRUNE1, RGS4, SCN3B, FLRT2, ACO1, ZNF451, ARHGAP28, HOMEZ, ST8SIA4, RUNX2, SMC1B, SAR1B, FREM1, RNPEP, ADGRE2, PLEKHA2, MBP, UBR7, TRMT1L, ZNF805,
ROBO3, ZNF185, KDM1B, PECAM1, PDCD2, OR11A1, PIP4K2B, TOMM40L, SERTAD2, COL9A2, TMEM168, TCF4, HOXB6, RAB3B, LCORL, CRTC3, ADCY3, RBM26, NUCLEOLIN, C22orf46P, CCDC69, PSAP, GAB4, GALNT16, KANK2,
FNDC3B, PRKCQ, CDHR1, ETV6, STX16, NKX3-2, ANKH, NR2C2, TRAK2, UNC119B, PALD1, DOCK8, CTDSPL2, KCTD2, CBARP, GSPT1, SACS, GATD3, NIPAL3, LCE6A, CREB1, UNC13A, LMOD1, AMER3, TMC7,
CCDC144NL, RAB7A, ELK4, PGM3, TTYH2, CTNS, IL18BP, NR5A2, TMEM215, EPG5, ATOH8, CACUL1, IRAK3, KATNAL1, ATXN7L3B, PDPN, COL19A1, PDE7A, CCN4, F13A1, SLA, TMEM187, ESYT2, GRM5, LCE2A,
PPP1CB, HYCC2, PRDM9, PRC1, RNF26, KDM7A, SLC2A13, FBXO27, DOCK5, E2F2, TMEM139, SLC67A2, RAP2B, WIPF2, ADCY2, MCFD2, THAP1, ITPRID1, CELF3, TNFSF13, ACVR1C, FAM117B, MYO10, SNX1, RAPH1,
B3GALNT1, CUX1, OGFOD3, ANTXR1, PRPS1, CBLN3, COL11A2, LRRC8C, NOL10, ABHD10, ACTR8, EIF5AL1, PPIF, ZDHHC5, GABRA4, TBC1D30, ZDHHC15, ZNF75D, ADAMTS17, TRIM10, OSBPL7, RAB39B, PAX6, TMED7-TICAM2, SYNGAP1,
TOMM34, PGCKA1, DSCR4, CELSR1, LINC01565, MYNN, TSTD2, S100B, GPT2, ZBTB33, SYT2, CALCA, SPTLC3, KCTD14, KCNE4, KCNJ2, RPL31, CYP27B1, BMP8B, DMRTB1, GFPT2, MLLT11, HLA-DOB, DAP, MPHOSPH8,
MOXD1, TMEM59, APOL4, IPO7, MPHOSPH6, MEAF6, RIPPLY3, ZDHHC18, SYNPO2, ACOT9, OTX2, RIMS3, FCHSD2, SLC41A1, TMEM231, TUBB, YLPM1, KCTD1, H1-7, SOX13, PGRMC2, PDE4C, FUT9, PYCR1, POC1B,
C1orf52, CLN5, LY6E, TENT4A, ITPRIPL2, PTPN1, MUC20, UBL3, FAM135B, KCTD4, PHACTR2, ADSS2, GALNT4, PPARA, ZNF829, PODNL1, SLC31A1, TENT5C, FRS2, C5orf22, PPFIA4, HIF3A, SERP2, PLEKHA1, ALG10B,
COPS7A, ZIC3, DUSP5, TRIM22, STEAP2, PCMTD1, LIPT2, RNF14, AGFG1, CNTNAP2, IRF1, APOL6, LYNX1, RASAL2, SLN, EXO1, RNF157, MR1, UPF1, NOCT, ABCB5, ZDHHC21, TET2, GDPD1, CDC14B,
SLITRK4, ZNF410, RPRML, ZNF740, PCSK7, USP18, ENDOV, FLCN, SLC26A4, MANBAL, PLA2G4A, ADIRF, TGOLN2, RBM27, FRMPD2, SNX24, ELAVL2, ST8SIA1, SNX19, MTPN, OPRM1, AK1, MRO, RBBP4, SMG6,
SUCO, PRSS16, FZD3, SLC6A17, ATXN7L1, CD79A, SLC35D2, DCTN5, UBA5, CYTH4, MSRB2, LZTR1, MEN1, MACC1, PDE7B, SLC26A2, RAB36, MKLN1, SETX, WT1, ALG9, TMEM121B, FABP3, FAM220A, EVPL,
SOX11, KIF6, PAX3, VGLL3, SV2B, PRAMEF9, FOXM1, ANKRD16, IGF2BP1, PTPRO, IL1R1, ANKRD13C, PRTG, PPP6C, ADAMTS2, KLHL6, ZMIZ1, RIC1, SERPINA1, EIF5A2, TOM1L2, TPPP, PTGS1, CD96, SLC39A3,
OPN3, CREB3L3, PBX1, MAP4, EEF2K, DSTYK, GDF11, NXPH1, SCGB1D1, MPV17L, FRAT1, TNFSF14, DLG3, MED20, LMBR1L, RORC, POU2F3, CACNA1E, BTN3A1, PGD, MSI2, APOC2, EPB41, ZMAT4, RSU1,
IL12B, PDXP, MED19, FOS, TRPC6, TMCC3, CADPS2, SC5D, ARHGEF6, PRRC1, ITGB1BP1, UNC5C, PRR18, TMEM87A, DDHD1, SLC20A2, KLF16, F8, HDDC3, DOK6, STRBP, ADAMTS5, MMD, TBC1D20, EFNA5,
GFRA2, SYNGR1, SOCS3, ARHGEF15, ILF3, HNRNPH1, FABP7, DYNC1LI2, FAM216B, ZNF592, SDE2, LRRC20, TMEM260, C7orf57, HDAC9, CRLS1, IL12A, ATPSCKMT, PFKM, VCPIP1, ITGA3, KCNA1, DAPK1, TOR1B, TMEM185B,
SP6, AIF1, YTHDC2, CXCL12, SH3RF3, PTPN7, SLC39A8, ZNF395, HEBP1, TREML4, CIMAP1D, CEP63, LIX1, ANKLE2, RBM24, CREB3L4, PDGFB, MSL2, SLC30A8, NDUFA10, SLC6A6, SOCS2, CD47, SLC4A9, PLEKHA7,
NFX1, ZNF37A, CNP, MYORG, KDM4E, TBC1D15, KCNJ14, KIAA1549, PIP4P2, FRAS1, SARM1, MAPKAPK3, CLYBL, SCOC, RHAG, NIP7, PDE1B, FLYWCH1, TMEM169, TTI1, SNTN, GJA5, ITPK1, PURB, LRPAP1,
PDE11A, TNIP3, YAF2, VAX1, OLFML2A, KIAA1328, GAB1, MTHFD2, ARHGEF12, PEX6, RAVER2, SRD5A2, RALB, SLC22A11, FMNL3, CBLB, CFAP418, GPR158, ODF2L, PRRG1, BNC2, ZNF763, SLC35F1, YOD1, EIF2A,
HECW1, C15orf40, DNALI1, IFITM5, SOCS4, ADGRL3, RAP1GAP2, SCARA3, KRTAP9-4, PRR27, ARHGAP26, GIT1, KRT80, RMND5A, TSPOAP1, CBX5, PPARGC1B, HACD2, FZD4, CDC73, MRPS18B, SIRT5, POC1B-GALNT4, TIMM17A, AKR1B10,
SLC2A5, PAAF1, FOXP3, CDC42SE1, CNPPD1, SESTD1, AGO4, MICU3, FUBP3, AIDA, WAC, FGF17, WDR20, NSD2, QTMAN, NR3C1, AFAP1L1, GASK1B, SIDT1, COX11, ST6GALNAC2, RCC2, ORAI2, ATF6B, UBE2D4,
RASA4, RPS6KA4, FBXW8, KRT6B, RASL10B, ZXDC, RCSD1, CACNG8, SENP1, CNNM1, GNAZ, KDM1A, CTDSP1, S100PBP, SPTLC2, PEAK3, NUDT16, LSMEM2, SLC1A2, SHTN1, PERP, TMEM161B, CDK18, RTKN2, NGLY1,
ZNF793, RNF8, LYSET, SOX10, DDX51, NEMP2, CASK, GFPT1, DUSP7, CDC40, GPBP1, TAF4B, ZNF778, MCTP2, KANSL1L, PLEKHB1, SUFU, COG6, MAP1A, CCDC25, C20orf96, SCN2B, LRRC14, LUZP1, SIRPA,
NEDD4, NOLC1, CDK5R2, PARD6B, HNRNPH2, CFAP161, MIEF2, SRSF2, ZDHHC17, MPZ, VRTN, RBBP9, SOX6, VEGFA, RRP7A, OSBPL6, KLHL15, USP2, ZNF507, STK26, SLC22A5, KIF5B, TMEM268, AZI2, PKNOX2,
ZNF792, WDFY3, WNT10A, ZNF780A, ZBTB21, CBFA2T2, PLA2G4D, VPS37A, IDS, CLEC3A, ZNF704, MPL, DCAF12, FGF7, GPX1, KY, TCAIM, PRAMEF4, EOLA1, TMPRSS11BNL, NOL9, CNOT8, BAHD1, RSBN1, GRIN2A,
HRH4, HTR3C, ARID2, CYP4F22, SYDE2, ACBD7, ZFP69B, IPO5, ROGDI, ITGB3BP, CLEC17A, ZNF774, ATP1B2, COL11A1, PLEKHS1, PANK1, FRYL, TMEM179, MEGF8, BHMT, ARMCX5-GPRASP2, LINC02693, SLC24A4, ZNF609, TMF1,
CA3, ST8SIA3, MCTS1, CCDC68, FAM43B, TTYH1, KIF5C, SBK1, PPM1B, KLK2, MAP3K2, ODAM, CAMK2A, EIF5, GABBR2, ZNF527, SEC14L5, CLIC4, GYPE, PTPN11, TMEM138, TMTC3, SCD, NT5M, CEACAM1,
AK4, IPO9, C17orf78, STX1A, CD28, SLC24A3, CHD3, FBXO5, SLC26A1, DSEL, PTPN14, BBX, RABGAP1, GLRX5, GMNC, GNG7, ODAD1, NOX4, ERBB4, FBXW2, ADCY6, BTN2A2, TMEM154, P2RX7, HDHD5,
IGSF1, UBE2N, ABTB2, NXF1, HLA-DPB1, EPM2A, ZNF195, ZNF71, RNF170, SLC15A4, SLC4A4, SLC44A4, VPS35, SAMD4B, CSMD2, FUT1, GOLGB1, PCDH19, FCMR, ZNF516, ACHE, PIP5KL1, ZDHHC20, CDS1, SLC22A23,
AFDN, DHRS13, SHMT2, SLC30A3, MRM3, OPRPN, PLCL2, MPC2, RNF125, STYX, MARCHF2, NCAM1, MYO3A, TRAPPC10, CHURC1, LONRF2, EPN3, NFIA, ACVR1B, S100A13, FAM169A, PCSK2, SPRY1, N4BP1, RLIM,
PPP1R10, WDR44, UQCRQ, TFR2, LMX1A, OTUD4, BCAP29, TMED9, KCNJ10, HNF4A, ZNF91, ATP1B4, DNMT3A, CLDN11, FHIP2A, THAP5, DENND1B, RAD50, FAM110C, ITPR2, STK17B, TET3, ZNF566, CDON, TRIM14,
DCX, ZNF652, NDRG2, MOB4, MLXIPL, RAPGEF6, MAPK1IP1L, GPX8, ADAT2, TOP2A, HCAR1, STAT3, MMP16, RBM15B, CFAP300, CNOT4, STRA6, AKAP12, GOLGA6B, SAP30L, SERPINB7, SLMAP, WDR7, CSRNP3, DGAT1,
LAMTOR3, LRRC25, MALL, PSME4, CORO1C, IYD, NAV3, CDK16, ST6GALNAC3, AK3, RASSF5, SOFU1, WWTR1, TIMM8A, ST6GAL2, NCAM2, BLOC1S6, SLC5A1, NFE2L1, SLC5A9, ZNF331, ENPP6, FGF19, CHST6, CNIH1,
DTHD1, DHRS12, SCGB1D4, ARPIN-AP3S2, ALDH7A1, SESN3, GCNT4, NASP, ASB3, PLXDC1, SAP130, ZSCAN23, COL18A1, CLIC5, RIMKLA, TMEM18, TBC1D22B, LRRTM3, VCP, ZNF496, RUNX1, VAMP2, CPNE3, ZNF581, C5,
SEPSECS, PAQR4, PPARGC1A, SZRD1, AP3S2, NUDT19, RNF139, CALN1, E2F3, KRTAP1-5, CA13, PPP1R3D, PROSER2, TRIM26, PHACTR3, BCL2, NAPEPLD, SYT11, BRWD3, VWA5A, ITPRIP, SYF2, SRGAP1, CCR9, AUNIP,
MRPL9, TRAT1, GTPBP1, ANKRD34C, ADAM8, PGPEP1, C19orf12, CTNNAL1, IFI44L, DUSP3, DNAJC9, FZD5, MMP24, MMUT, ELAVL1, GXYLT1, GAB2, ENO2, DCAF7, ZFAND5, IDH3A, TNFSF12-TNFSF13, LRATD1, FOSB, BLTP2,
PLD1, CASTOR3P, STN1, PAICS, ABCG5, DNAL1, FUS, TMT1A, SOX8, SEC63, TRMT10B, PPTC7, TRAF6, ARPC4-TTLL3, TP53INP2, ARHGAP27, PEG10, PPP6R2, UBL4B, LGALSL, MROH1, RPP30, WASF3, SUSD5, CYFIP2,
TMEM81, ALDH1L2, BCL2L13, RBM8A, ERAP1, ACSM5, HUNK, CTSF, PAX7, GATA6, TPM3, HS6ST3, MTUS1, FAM222B, ZKSCAN1, MPPED2, PRKCE, NISCH, COA5, ANO5, B3GNT3, FCHSD1, GABPA, ZIC1, ADAR,
KCNK13, FSTL1, ZNF510, PCDH17, HOMER1, NR2F6, RAB6B, SLFN13, IL17RD, DTWD2, KANK3, SLC25A40, PARG, KRABD3, BMP3, RAX, HSPA13, ARL1, CHRNE, SLC2A10, TSPAN12, ALG10, GABRP, ACVR2B, SPHK2,
ADPGK, BTBD3, DPY19L3, HDAC7, CELF6, RTP1, CDV3, PRDM15, VPS54, RPL36A-HNRNPH2, SMOX, LCN10, KRTAP22-2, RNF44, DNAJA4, HHLA2, MIPOL1, DHX36, TLE3, CCDC3, MREG, ATP2B4, ARHGEF9, PPP1R12A, ZC3H12B,
IL16, ZC3H12C, ZNF865, ENDOD1, RBM39, HIF1AN, ANKUB1, NALF1, PHKB, FOXI2, PYROXD1, MFN2, E2F6, LRRC32, SMIM15, DNAJB2, PHF8, CDCP1, PLEKHG4B, WWC1, CAPN6, SP2, TADA2B, CMKLR1, PLCB1,
GLYATL1, NPR1, SH3GL2, MXRA7, SCGB1D2, NLGN4Y, PGBDF, FAT2, ATG13, SLC60A2, SLC7A2, ATP8A1, FOXA3, VAMP7, SEL1L, UQCR10, ADGRE5, NFAT5, MAST4, C2orf72, RCBTB2, SARAF, FLT1, C11orf87, CIDEC,
GZF1, RALGPS2, DBT, SLC35A2, PCGF5, AKAP13, TMEM237, GRM7, GNRHR, GALNT11, CD209, HMGB3, EDARADD, DCAF8, COL23A1, CXADR, LIN28A, SZT2, C11orf58, DIDO1, ITSN1, GK5, SCNN1B, DIO2, ATP13A3,
HOXB9, PPP1R14C, COX19, PKHD1, MTMR6, KRTAP26-1, TOMM20, CCL22, WWP2, SKAP1, DLGAP3, TMPRSS6, MGLL, APAF1, TADA1, CD300LF, MDM4, KCNIP1, NFATC2IP, DR1, SAA2, AKR1B15, DNAJC18, RTN4IP1, UBE2Z,
SH3TC2, COMMD7, FBXO32, SCAMP4, SHISA7, YWHAB, THBS1, SPPL2B, CLDN2, KIF1B, ITGA5, SLC24A1, CHRNA5, IRX2-DT, TFCP2L1, TP53I11, CTPS2, PEX2, PADI1, ZHX1, RNF169, KATNIP, SMARCA5, CHI3L1, TJP2,
SSR1, RD3, COPZ1, ITCH, GDA, GEMIN5, ZNF772, FHL5, DPP10, SNX18, ATP2B2, EIF4G2, DCUN1D4, TBXA2R, PSTPIP2, WNK4, COX15, KRT77, HOOK1, ITGA2, MMP19, APCDD1L, PAQR5, GFAP, WDR33,
C10orf55, ACO2, AIF1L, ARMC8, ZDHHC9, CDK5R1, PDXK, DIXDC1, LYSMD3, KRT10-AS1, OSBPL2, TMEM182, KANSL2, DBF4, DDX6, TNFAIP8, NCKAP1, KANSL1, ARPP19, FGF9, BRCC3, PABIR3, GABARAPL1, RHBDD1, SEC61A1,
TCP10L, PDE6A, COLGALT1, KRT74, NAMPT, PRKCA, ITPKC, RPRD1B, CREG2, NSL1, STS, RUNX3, PPP1R3C, C16orf54, CD22, GALNT7, PARVA, ZNF320, SYNPO2L, LYRM2, TMLHE, SPTSSA, ZNF555, NHSL3, SH2D4A,
AHRR, PIKFYVE, MGA, DISC1, NUP58, ATAD3C, ATF7, CYP27C1, XRCC5, ERCC4, DNAI1, CRKL, SGK1, PHF24, ANKRD11, ZNF148, DIRAS1, CCDC93, COX6B2, CBFA2T3, ZNF648, DNAJC15, SFRP1, ZNF106, POLR3A,
LTO1, FA2H, SHISAL1, TTBK1, PTGIS, SNX20, CAVIN1, NXPE3, ALDH5A1, SUSD2, VPS41, AFF3, MAB21L3, PRDX3, ZNG1B, APEH, AP3M2, RCAN2, FOXN2, IMPACT, MAPDA, SYT12, MAF, N4BP3, NAA38,
POT1, F2RL2, MEX3A, SLC13A3, NCMAP, MAL2, PEX5L, ZNF530, CFLAR, HUS1, DEPP1, APOBEC3G, SLAMF6, ZBTB10, NAT10, ABCA9, CMC4, VIPR2, C10orf105, MYT1L, KDF1, MIEF1, CASP14, SHFL, TRAF3,
ZBTB43, MOB3B, RIMOC1, KREMEN1, SRGAP3, NDUFC2-KCTD14, CAMKK2, ADRA1D, HAS3, PTPN5, UPP2, UFD1, HPS4, USP12, TRPA1, XRCC2, FCRL3, NSMF, MNT, RASSF2, CALCRL, JADE1, GPALPP1, SLC25A42, NXN,
SHROOM4, LRBA, STK16, FGF13, TRIM44, DENND11, CNTNAP3B, MUC5B, ZCCHC2, SLC5A5, PSAPL1, UBN1, CCNT2, RPS23, ARID1B, BMP7, SEMA5A, SAMSN1, THEMIS2, TESK2, SIM1, OSCAR, GPR173, CALD1, TNPO1,
SEPTIN8, GAST, IDO2, GNL1, GFRA1, TIPRL, HSDL2, HNRNPDL, FBLN1, SLC25A11, RAD51AP1, PAK1, CASP2, HDAC2, DCC, ATP7B, FMN1, ATR, SVIP, NHERF1, LUZP2, JADE2, AKNA, CD59, SELENOI,
JRKL, ZNF839, KAT6A, HOOK3, ZNF726, ADAP1, STX6, POLR2C, GPR180, JRK, KLHL42, QRSL1, CC2D1B, SPAST, SRSF8, KCNQ5, GSTM4, CDK2, STAMBP, KIRREL3, BTN3A2, TPRG1, SNX29, FBXL20, SNTB2,
HEMK1, PLCL1, SLC7A4, FGF11, GYPB, PSEN1, BPIFA3, ZFP3, CLEC5A, SFTPB, PATZ1, SMARCA2, SMAD2, POTEM, ARHGAP4, SLC37A4, EXD2, NANOS1, RFT1, DNAJB9, VSIG10L, ARMH3, RAP2A, ZNF70, PEAR1,
MEGF10, SLC6A12, NSMCE1, NDE1, CX3CR1, NFYA, METTL16, RGS11, SMAP2, ATG16L1, TIRAP, KCNA3, DNMBP, ZFTRAF1, ARHGEF7, CYB561D1, RPS6KA6, GALNT6, PRTFDC1, KLHDC10, SLC2A2, GORASP1, TBX21, CHTOP, BRD2,
DUS4L, VSIG10, EPN2, RGMA, EFR3B, DNAAF9, LRRFIP1, ZHX2, RBFOX2, MPRIP, MAGI2, BTLA, BCL2L2, PACS2, APRG1, SLC12A6, MSN, TRMT9B, APP, ADAM30, GALNT10, EFHC1, CD109, RBM20, GALNT13,
LGMN, ARHGAP32, BTBD9, NBEA, NYNRIN, TRIM37, ADAM10, GFOD2, KSR2, SERINC5, NOVA1, AKAP17A, ANKRD52, APCDD1, SPOUT1, MCUR1, UCP2, DACH2, PRDM5, JPH2, ZBTB39, AHCY, ACVRL1, MINDY1, SH3KBP1,
ATP10D, KRT71, MSMP, SOX17, CDK17, ITGB8, PRUNE2, LHFPL3, STK39, ATXN3, COL5A3, MECP2, TRAK1, EDA2R, IQSEC2, MBTD1, ZBTB38, TNFSF15, TRAF1, GLIS3, LSP1, IQCJ, FNDC3A, DNAJB14, TATDN2,
INHBE, NPAT, PLEKHM1, MXD1, CAPNS2, RND2, ATXN1L, NAAA, PLAC4, YTHDC1, TMEM242, SCRT2, NUTM2G, TRIM9, ERG28, SFMBT1, LILRA6, PTER, P4HB, MOB1B, ZC3H7B, SLC7A11, LRAT, LAMC2, PSKH1,
ZSCAN29, ELF5, DIRAS2, PRKN, UPF3B, IBA57, DGKE, SOBP, PRSS23, SMTNL2, CCND2, SPATS2L, HAPLN1, BCCIP, ABLIM1, TMEM234, KCNA2, CD36, CRY2, TRIO, LAMP2, RPL27A, PHF21A, GPR61, TBCK,
SH3PXD2B, E2F7, MED13, NPEPPS, TAF9B, PSMB11, FUNDC2, AMBRA1, MICAL3, XKRX, HOXD9, GCM1, CYP26B1, PTMS, NAA60, NECAP1, ALDOB, ZEB2, FXN, YIPF5, LRRTM2, PLXNC1, DTX4, CHRM5, C2CD2,
GTF2H5, RARG, RBAK, MAVS, PPP1R9A, SLC37A3, ELL2, CEP104, PIP5K1B, NF2, CYP2U1, CDR2L, TMX3, SOD2, SYNCRIP, SP1, SLC12A9, TBC1D1, MID1, AGPAT5, WBP2, KPNB1, MYO7A, KDELR3, RPH3A,
STK40, KRTAP9-3, KCNQ3, DBR1, IGDCC3, PFN2, ITM2C, EPM2AIP1, MFSD1, PRXL2B, GPR55, RPS6KA5, NTSR1, SIK2, NDRG3, LANCL2, HDAC11, CPSF6, MAPK10, TPH1, NEBL, ZNF681, PIP4K2C, CRPPA, ENKUR,
EMCN, ABT1, ZNF706, LPP, C3orf38, SMOC2, CD44, MESD, RALGPS1, LSAMP, SMC6, SORCS1, VAMP1, TEX261, DHTKD1, NCBP1, BCAS3, TRIM66, SPATA12, ENPEP, ITGA9, BLOC1S3, ZFP41, TBC1D28, RASSF8,
SLC45A3, RNF213, SYVN1, CCDC15, HIPK2, PDE4A, CENPF, STRN3, CCDC141, PITPNA, ZNF709, FXYD6, RPL22L1, SRGAP2, ZC3H18, ALPK3, PRAMEF11, SYS1, WNT16, PSMA5, USP46, TENM2, RNF41, RBBP6, CPLANE2,
GLG1, FASTKD2, ELMOD2, TTC28, SCARA5, ZBED4, MEST, TMEM82, ADRA2B, AHCYL1, ZXDB, KDR, LGI2, IGFBP5, PPP2R2C, SLC25A34, GM2A, CDH8, ZC2HC1A, PATE4, PALM2AKAP2, KIF14, CRISPLD2, PPIL6, TMEM41B,
SNED1, KCNN3, XIAP, SOAT2, VEZT, C1QTNF6, CTXN3, CAV1, STXBP5, AAK1, MBNL3, PDE4B, MIR646HG, RBMS1, USP9Y, B3GNT9, AGO1, PTPN9, F2R, ZNF618, CCNY, ZIK1, PSMB2, PPFIA2, DGKB,
HMCES, SLC9A6, ZNF576, TLX1NB, CDYL, MSR1, ZMYM2, AQP1, SFTPC, GINS2, MLANA, SDR16C5, LGR6, CRX, NAA40, SPN, TRIM25, PROK1, PCNX3, TENT4B, SLC25A29, LYPD5, STX12, ACTMAP, SCAMP5,
TMEM143, OPN1MW, APOBEC3A, MYEF2, NAA15, AK5, TNKS2, LHX6, TERF2, IL17REL, PIRT, PRH2, GAS7, PPM1A, PAFAH1B2, CLDN19, NRIP1, GTF2E1, CMIP, DSC2, HDAC8, CD5, SAMD12, GLT8D1, IP6K1,
SOS2, UBE2G2, ZNF470, AGA, MAP3K3, DCHS2, KPNA6, STX5, APOBEC3B, POPDC1, DSG3, VSTM4, NCOA3, AKAP7, SAYSD1, DHODH, TCAP, MINAR1, SLC24A2, AK2, SHANK2, NKPD1, EIF4EBP2, DPYSL5, MTMR7,
OLIG2, KCTD7
